Organism: Homo sapiens
Source: Harmonizome dataset MW Enzyme Metabolite Associations
Set type: metabolite
Association: protein-metabolite associations from low-throughput or high-throughput metabolomics studies
Measurement: association by data aggregation

Genes (12):
- ABAT (4-aminobutyrate aminotransferase)
- ALDH1B1 (aldehyde dehydrogenase 1 family member B1)
- ALDH2 (aldehyde dehydrogenase 2 family member)
- ALDH3A2 (aldehyde dehydrogenase 3 family member A2)
- ALDH7A1 (aldehyde dehydrogenase 7 family member A1)
- ALDH9A1 (aldehyde dehydrogenase 9 family member A1)
- CARNS1 (carnosine synthase 1)
- CNDP1 (carnosine dipeptidase 1)
- CNDP2 (carnosine dipeptidase 2)
- GAD1 (glutamate decarboxylase 1)
- GAD2 (glutamate decarboxylase 2)
- GATM (glycine amidinotransferase)

Gene list: gamma-Aminobutyric acid
A gamma-amino acid that is butanoic acid with the amino substituent located at C-4. (Chemical Entities of Biological Interest Ontology, CHEBI_16865)
Link: https://www.kegg.jp/entry/C00334
